mammary gland duct morphogenesis
Homo sapiens, Gene Ontology annotations

The process in which anatomical structures of the mammary ducts are generated and organized. Mammary ducts are epithelial tubes that transport milk.

Identifier: GO:0060603
Parent terms: is a epithelial tube morphogenesis; part of mammary gland morphogenesis; part of mammary gland epithelium development
Child terms with annotated genes: branching involved in mammary gland duct morphogenesis (1); mammary gland bud morphogenesis (1)
Aspect: biological process
Evidence codes: IEA electronic annotation; ISS sequence or structural similarity; TAS traceable author statement

Genes annotated directly (3):
- CSF1R (colony stimulating factor 1 receptor): involved in, TAS PMID:15117969
- PERP (p53 apoptosis effector related to PMP22): involved in, ISS; IEA
- SCRIB (scribble planar cell polarity protein): involved in, ISS; IEA

Further genes annotated to more specific terms (2):
FGFR2, EPHA2
